Organism: Caenorhabditis elegans
Source: WormBase phenotype annotations

Genes whose perturbation gives this phenotype (11):
- coq-4 (Ubiquinone biosynthesis protein coq-4, mitochondrial): (RNAi) WBPaper00005863
- coq-6 (Ubiquinone biosynthesis monooxygenase COQ6, mitochondrial): (RNAi) WBPaper00005863
- coq-1 (All trans-polyprenyl-diphosphate synthase PDSS1): (RNAi) WBPaper00005863
- coq-3 (Ubiquinone biosynthesis O-methyltransferase, mitochondrial): (RNAi) WBPaper00005863
- coq-5 (2-methoxy-6-polyprenyl-1,4-benzoquinol methylase, mitochondrial): (RNAi) WBPaper00005863
- linc-63 (ncRNA): (RNAi) WBPaper00005863
- clk-1 (NADPH-dependent 3-demethoxyubiquinone 3-hydroxylase, mitochondrial): (RNAi) WBPaper00005863
- sdha-1 (Succinate dehydrogenase): (RNAi) WBPaper00005674
- tag-307 (ApaG domain-containing protein): (RNAi) WBPaper00005863
- coq-8 (Atypical kinase coq-8, mitochondrial): (RNAi) WBPaper00005863
- coq-2 (4-hydroxybenzoate polyprenyltransferase, mitochondrial): (RNAi) WBPaper00005863

Phenotype: coenzyme Q depleted
Animals contain a lower level of coenzyme Q, an oil-soluble vitamin-like substance present in most eukaryotic cells, primarily in the mitochondria, compared to control. It is a component of the electron transport chain and participates in aerobic cellular respiration.
Identifier: WBPhenotype:0001284
Parent terms: is a lipid depleted; is a mitochondrial metabolism variant
